# ectodermal dysplasia 13

Organism: Homo sapiens
Source: Alliance of Genome Resources disease annotations
Evidence codes: IAGP association of genotype and phenotype

An ectodermal dysplasia characterized by severe oligodontia accompanied by anomalies of hair and skin that has material basis in homozygous or compound heterozygous mutation in the KREMEN1 gene on chromosome 22q12.1.

Associated genes (1):
- KREMEN1 (kringle containing transmembrane protein 1): implicated, IAGP

Identifier: DOID:0111650
Synonyms: ECTD13; ectodermal dysplasia 13, hair/tooth type; KREMEN1-RELATED DISORDER
Parent terms: is a autosomal recessive disease; is a ectodermal dysplasia
